Organism: Rattus norvegicus
Source: Alliance of Genome Resources disease annotations
Evidence codes: IEA electronic annotation

Associated genes (1):
- Fars2 (phenylalanyl-tRNA synthetase 2, mitochondrial): implicated via orthology, IEA based on FARS2 (Hsa), PheRS-m (Dme)

Disease: hereditary spastic paraplegia 77
A hereditary spastic paraplegia that has material basis in mutation in the FARS2 gene on chromosome 6p25.
Identifier: DOID:0110822
Synonyms: autosomal recessive spastic paraplegia 77; SPG77
Parent terms: is a autosomal recessive disease; is a hereditary spastic paraplegia
